RNA decapping
Sus scrofa, Gene Ontology annotations

Cleavage of the 5'-cap of an RNA.

Identifier: GO:0110154
Parent terms: is a RNA metabolic process
Child terms with annotated genes: NAD-cap decapping (3); mRNA methylguanosine-cap decapping (10)
Aspect: biological process
Evidence codes: IEA electronic annotation

Genes annotated directly (1):
- NUDT17 (nudix hydrolase 17): involved in, IEA

Further genes annotated to more specific terms (12):
DCP1A DCP1B DCP2 DCPS DXO EDC3 EDC4 LSM1 NUDT12 NUDT16 PATL1 SPG11
